autosomal dominant nonsyndromic deafness 64
Homo sapiens, Rat Genome Database disease ontology annotations

An autosomal dominant nonsyndromic deafness that has material basis in mutation in the DIABLO gene on chromosome 12q24.

Identifier: DOID:0110585
Synonyms: autosomal dominant deafness 64; autosomal dominant nonsyndromic hearing loss 64; DFNA64
Parent terms: is a autosomal dominant nonsyndromic deafness
Evidence codes: IAGP association of genotype and phenotype

Genes annotated directly (1):
- DIABLO (diablo IAP-binding mitochondrial protein): IAGP from OMIM; IAGP from ClinVar PMID:21722859; IAGP from ClinVar PMID:24033266; 3 more
